Organism: Canis lupus familiaris
Source: Gene Ontology annotations
Aspect: biological process
Evidence codes: IBA biological aspect of ancestor; IEA electronic annotation

Genes annotated directly (2):
- KIF3B (kinesin family member 3B): involved in, IEA
- SPG11 (SPG11 vesicle trafficking associated, spatacsin): involved in, IBA; IEA

Further genes annotated to more specific terms (42):
ACTR10 AP3B1 AP3B2 AP3D1 AP3M1 AP3M2 AP3S1 AP3S2 ARL8A ARL8B ARMC10 ARMCX1 ARMCX2 ARMCX3 ARMCX6 ATG5 BLOC1S1 BLOC1S2 BLOC1S3 BLOC1S4 DTNBP1 DYNC1H1 HAP1 HDAC6 HIF1A
HSBP1 HSPB1 KIF17 KIF5B KIFAP3 MGARP NEFL PURA RAB17 STAU1 STAU2 SYBU TMEM108 TMEM230 TRAK1 TRAK2 TRIM46

GO term: axo-dendritic transport
The directed movement of organelles or molecules along microtubules in neuron projections.
Identifier: GO:0008088
Parent terms: is a transport along microtubule
Child terms with annotated genes: axonal transport (36); dendritic transport (8); axo-dendritic protein transport (1)
